Disease: brain compression
Species: Xenopus laevis
Database: Alliance of Genome Resources disease annotations
Description: A brain disease that is characterized by pressure on the intracranial tissues by an effusion of blood or cerebrospinal fluid, an abscess, a neoplasm, a depressed fracture of the skull, or edema of the brain.
Identifier: DOID:11457
Parent terms: is a Brain Injuries; is a Anatomical Pathological Conditions; is a brain disease
Evidence codes: IEA electronic annotation

Associated genes (2):
- cfl1.S (cofilin 1 (non-muscle) S homeolog): marker via orthology, IEA based on CFL1 (Hsa)
- cfl1.L (cofilin 1 (non-muscle) L homeolog): marker via orthology, IEA based on CFL1 (Hsa)
